Organism: Mus musculus
Source: Mouse Genome Informatics, Mammalian Phenotype annotations of single-gene genotypes

Genes whose perturbation gives this phenotype (20):
- Abca1 (ATP-binding cassette, sub-family A member 1): Abca1<tm1Wpfl>/Abca1<tm1Wpfl> PMID:10980140
- Adgrg6 (adhesion G protein-coupled receptor G6): Adgrg6<em2Jlp>/Adgrg6<em2Jlp> PMID:34767447
- Arnt (aryl hydrocarbon receptor nuclear translocator): Arnt<tm1Oha>/Arnt<tm1Oha> PMID:9398442
- Atp11a (ATPase, class VI, type 11A): Atp11a<tm1a(KOMP)Wtsi>/Atp11a<tm1a(KOMP)Wtsi> PMID:29539633
- Baiap2 (brain-specific angiogenesis inhibitor 1-associated protein 2): Baiap2<Gt(XG757)Byg>/Baiap2<Gt(XG757)Byg> PMID:28067313
- Cert1 (ceramide transporter 1): Cert1<tm1a(KOMP)Wtsi>/Cert1<tm1a(KOMP)Wtsi> PMID:29539633
- Cfap53 (cilia and flagella associated protein 53): Cfap53<em1(IMPC)Wtsi>/Cfap53<em1(IMPC)Wtsi> PMID:29539633
- Colgalt1 (collagen beta(1-O)galactosyltransferase 1): Colgalt1<tm1.1Gpt>/Colgalt1<tm1.1Gpt> PMID:31759980
- Fryl (FRY like transcription coactivator): Fryl<tm1b(KOMP)Wtsi>/Fryl<tm1b(KOMP)Wtsi> PMID:29539633
- Kifbp (kinesin family binding protein): Kifbp<tm1a(KOMP)Wtsi>/Kifbp<tm1a(KOMP)Wtsi> PMID:29539633
- Nek9 (NIMA (never in mitosis gene a)-related expressed kinase 9): Nek9<tm1a(EUCOMM)Wtsi>/Nek9<tm1a(EUCOMM)Wtsi> PMID:29539633
- Psph (phosphoserine phosphatase): Psph<tm1a(EUCOMM)Hmgu>/Psph<tm1a(EUCOMM)Hmgu> PMID:29539633
- Pth1r (parathyroid hormone 1 receptor): Pth1r<tm1a(EUCOMM)Hmgu>/Pth1r<tm1a(EUCOMM)Hmgu> PMID:29539633
- Rpgrip1l (Rpgrip1-like): Rpgrip1l<tm1a(EUCOMM)Wtsi>/Rpgrip1l<tm1a(EUCOMM)Wtsi> PMID:29539633
- Slc25a20 (solute carrier family 25 (mitochondrial carnitine/acylcarnitine translocase), member 20): Slc25a20<tm1a(EUCOMM)Wtsi>/Slc25a20<tm1a(EUCOMM)Wtsi> PMID:29539633
- Stk11 (serine/threonine kinase 11): Stk11<tm1Tpm>/Stk11<tm1Tpm> PMID:11509733; Stk11<tm2.1Tpm>/Stk11<tm2.1Tpm> PMID:11509733
- Tbp (TATA box binding protein): Tbp<tm1.1Ees>/Tbp<tm1.1Ees> PMID:12150996
- Traf2 (TNF receptor-associated factor 2): Traf2<tm1a(EUCOMM)Wtsi>/Traf2<tm1a(EUCOMM)Wtsi> PMID:29539633
- Vhl (von Hippel-Lindau tumor suppressor): Vhl<tm1Wml>/Vhl<tm1Wml> PMID:9256442
- Vps4b (vacuolar protein sorting 4B): Vps4b<em1.1Nju>/Vps4b<em1.1Nju> PMID:33682352

Phenotype: placenta hemorrhage
presence of bleeding in the placenta
Identifier: MP:0030975
Synonyms: placenta haemorrhage; placental bleeding; placental haemorrhage; placental hemorrhage
Parent terms: is a hemorrhage; is a abnormal placenta physiology
